Stem Cell Liver Mouse
Mus musculus, Enrichr library CellMarker 2024

Set type: marker genes of a cell type
Resource: http://bio-bigdata.hrbmu.edu.cn/CellMarker/

Genes (17):
- Axin2 (axin 2)
- Epcam (epithelial cell adhesion molecule)
- Gli1 (GLI-Kruppel family member GLI1)
- Gpc6 (glypican 6)
- Icam1 (intercellular adhesion molecule 1)
- Itga6 (integrin alpha 6)
- Kit (Kit proto-oncogene receptor tyrosine kinase)
- Lgr5 (leucine rich repeat containing G protein coupled receptor 5)
- Nanog (Nanog homeobox)
- Notch2 (notch 2)
- Prkg1 (protein kinase, cGMP-dependent, type I)
- Prom1 (prominin 1)
- Sox2 (SRY (sex determining region Y)-box 2)
- Sox9 (SRY (sex determining region Y)-box 9)
- Tbx3 (T-box 3)
- Tert (telomerase reverse transcriptase)
- Thy1 (thymus cell antigen 1, theta)
